# MSH2

Organism: Homo sapiens
Source: miEAA, NPInter mature

microRNAs (53):
hsa-miR-548a-5p, hsa-miR-548h-5p, hsa-miR-136-3p, hsa-miR-126-3p, hsa-miR-1305, hsa-miR-3163, hsa-miR-548i, hsa-miR-888-3p, hsa-miR-520g-3p, hsa-miR-335-3p, hsa-miR-889-3p, hsa-miR-3065-3p, hsa-miR-4267, hsa-miR-548o-3p, hsa-miR-10a-3p, hsa-miR-656-3p, hsa-miR-616-3p, hsa-miR-744-3p, hsa-miR-499a-3p, hsa-miR-548b-3p, hsa-miR-590-3p, hsa-miR-4291, hsa-miR-545-3p, hsa-miR-548d-3p, hsa-miR-132-3p,
hsa-miR-548n, hsa-miR-4282, hsa-miR-21-3p, hsa-miR-520h, hsa-miR-433-3p, hsa-miR-373-3p, hsa-miR-212-3p, hsa-miR-183-3p, hsa-miR-1283, hsa-miR-33b-3p, hsa-miR-548w, hsa-miR-200a-3p, hsa-miR-556-3p, hsa-miR-935, hsa-miR-559, hsa-miR-1910-5p, hsa-miR-548j-5p, hsa-miR-607, hsa-miR-371a-3p, hsa-miR-29a-3p, hsa-miR-1290, hsa-miR-4317, hsa-miR-340-3p, hsa-miR-495-3p, hsa-miR-34c-3p,
hsa-miR-137-3p, hsa-miR-548c-3p, hsa-miR-202-3p
